biotin metabolic process
Nakaseomyces glabratus CBS 138, Gene Ontology annotations

The chemical reactions and pathways involving biotin, cis-tetrahydro-2-oxothieno(3,4-d)imidazoline-4-valeric acid; the (+) enantiomer is very widely distributed in cells and serves as a carrier in a number of enzymatic beta-carboxylation reactions.

Identifier: GO:0006768
Synonyms: biotin metabolism; vitamin B7 metabolic process; vitamin B7 metabolism; vitamin H metabolic process; vitamin H metabolism
Parent terms: is a sulfur compound metabolic process; is a monocarboxylic acid metabolic process
Aspect: biological process
Evidence codes: IMP mutant phenotype

Genes annotated directly (2):
- VHT1: acts upstream of or within, IMP PMID:32083801
- VHR1: acts upstream of or within, IMP PMID:32083801
